Organism: Homo sapiens
Source: Gene Ontology annotations
Aspect: cellular component
Evidence codes: NAS non-traceable author statement

Genes annotated directly (3):
- NPHP4 (nephrocystin 4): part of, NAS PMID:17558407
- RPGRIP1L (RPGRIP1 like): part of, NAS PMID:17558407
- NPHP1 (nephrocystin 1): part of, NAS PMID:17558407

GO term: NPHP complex
A protein complex that is located at the ciliary transition zone and consists of the NPHP4 and NPHP1 proteins. It acts as an organiser of the transition zone inner structure, specifically the Y-shaped links, in conjunction with the MKS complex. It is involved in ciliary protein trafficking and is required for correct functioning of the WNT and Hippo signaling pathways.
Identifier: GO:1990957
Synonyms: NPHP module
Parent terms: is a protein-containing complex; part of ciliary transition zone
